Organism: Escherichia coli K-12
Source: Gene Ontology annotations
Aspect: biological process
Evidence codes: IMP mutant phenotype

Genes annotated directly (1):
- yfgG: acts upstream of or within, IMP PMID:30659179

GO term: stress response to nickel ion
Any process that results in a change in state or activity of a cell or an organism (in terms of movement, secretion, enzyme production, gene expression, etc.) as a result of a disturbance in organismal or cellular homeostasis caused by a nickel ion stimulus.
Identifier: GO:1990532
Synonyms: response to nickel ion stress; response to nickel toxicity; stress response to nickel
Parent terms: is a stress response to metal ion
